Organism: Rattus norvegicus
Source: Gene Ontology annotations
Aspect: molecular function
Evidence codes: ISO sequence orthology; ISS sequence or structural similarity

Genes annotated directly (1):
- Sidt2 (SID1 transmembrane family, member 2): enables, ISS; ISO

Further genes annotated to more specific terms (4):
Hnrnpa3, LOC100911361, LOC120096281, Sidt1

GO term: nucleic acid transmembrane transporter activity
Enables the transfer of nucleic acids from one side of a membrane to the other. Nucleic acids are single or double-stranded polynucleotides involved in the storage, transmission and transfer of genetic information.
Identifier: GO:0051032
Parent terms: is a nucleobase-containing compound transmembrane transporter activity; is a macromolecule transmembrane transporter activity
Child terms with annotated genes: RNA transmembrane transporter activity (5)
